# ZNF225 (zinc finger protein 225)

Organism: Homo sapiens
Source: ChEA3 tissue library, lymphatic
Content: genes co-expressed with the factor in samples of this tissue

Co-expressed genes (300):
ZNF136, ZNF283, ZFP82, THOC5, NFX1, RBBP5, ARMC9, ZNF143, ZFP30, CTD-2192J16.17, ZFP14, ZNF461, ZNF45, PALS2, PGM5P2, TRPM7, ZFP91-CNTF, ZNF713, CMSS1, TSLIG2, CEP19, HBS1L, HYLS1, TRMT2B, TUBD1,
SNAPC3, ZNF852, HUS1, GRIN2C, SPSB4, UBR2, BBS9, ZNF235, KATNAL2, RNF8, VWA2, ELMOD3, RBM41, ZNF234, ZNF426, CYP20A1, ZNF382, LA16C-431H6.6, RAD51C, VCPIP1, ZNF621, ACOXL, RFX3, PMF1-BGLAP, GON4L,
MIER1, TFAP4, RP11-286N22.8, ZNF570, ZNF226, ERCC6, PRPH, MSH3, USP37, NRIP2, NME6, UPF2, EFNA3, PCYT1B, CDC73, SENP1, RP11-74M13.4, PCDH11X, FUBP1, KRABD2, HACE1, PACRGL, GVQW1, NEMP2, MAP3K4,
NUP88, TMEM239, ANKRD36B, GEMIN5, ZNF257, SDR42E1, TAS2R4, NUP155, DYM, B3GALNT2, BRD3, RASL10B, EFHB, TBC1D7, ZNF420, ALG11, MRPL42, TUT4, TDRD3, CTD-2369P2.10, ZNF227, COX19, SART3, SYT5, MIOS,
CNGB1, CHP2, ZNF791, TPH1, SUPT20H, SYCP3, ZNF576, LYRM7, UBN2, PPP1R21, TNNT2, PRKN, ZNF654, FRYL, RP11-2I17.1, RNF20, FAM227A, RP11-1012A1.4, MILR1, DLGAP3, RTTN, NCOR1, CHURC1-FNTB, RP4-569D19.5, BIVM-ERCC5,
RNF41, CCDC30, ZNF549, RP11-203I2.2, CTD-2206N4.4, UGT2A1, TRAF3IP2, PIK3C3, CCP110, CCNB3P1, PTCD3, ZNF236, THRAP3, ZFP37, RP11-617J18.1, CYP7B1, GRIK5, NSMCE2, SLC4A1AP, CTD-3105H18.14, RSPH3, NUBPL, NHEJ1, PRRG4, MREG,
USP34, SLC26A7, TBC1D32, LINC03042, AC010287.1, ASB3, AMER2, ZRANB3, ZSCAN29, RSF1, ZNF431, ADAMTSL3, PSMA6P1, RP5-874C20.8, PHF20, FAM228B, MAEL, MAP1LC3C, MYNN, PIAS2, BSPRY, CDC42BPG, APOBEC2, TRMT9B, LINGO2,
CYB5R4, ZNF766, MYT1L, RIMS2, AMPD1, SPTBN4, RP11-762I7.5, ZNF667, HIBCH, CDKAL1, TSEN2, RP11-497J7.2, SLC36A2, ZBTB8B, AP002962.1, RP11-730G20.2, HAUS8, RP11-449H3.3, ILDR1, VPS50, ZNF90P3, ZNF559, KCNH6, AC004980.9, TMEM143,
KPNA5, LPO, INMT-MINDY4, GTF2IP11, RSBN1L, ZFP42, PTPRO, SYN2, IGHV5-51, ZNF587, SEZ6, CASC3, DNAJC24, RSPRY1, RASEF, DOC2A, SPATA31G1, DPYSL5, TGS1, TOR1AIP1, GTF2IRD2P1, ZDBF2, TH, RBM34, EPO,
RP11-578F21.6, GNB3, DPPA4, SLC16A4, ZBTB49, ZNF250, PABPN1L, TRAV16, XRN1, RP11-146E13.5, LENG1, CHD9, TERF2, IPPK, IGLV8-61, RAD51B, RP11-762H8.2, DDX10, FGF22, MDN1, SMAD2, MYL2, SMIM18, FKBP9P1, DEFB124,
CEP126, RP11-307A17.2, UBR4, ZNF649, RP11-613M10.9, CSMD2, SPIN2A, RASGEF1C, PTPRZ1, CICP27, TSLIG1, RP11-455G16.1, ASB11, SCFD1, FRMPD4, SPMIP6, ASTN2, CNKSR2, COL28A1, ZNF530, ARPC4-TTLL3, RPGRIP1L, ZZZ3, PFN4, ZNF343,
SUCO, IPMK, NRBF2P5, TREML2, ZNF586, ASIP, AQP11, VPS53, HUNK, NIPBL, S100A6, GUSBP3, LRRC10, SMIM5, RP11-296A16.1, CPLANE1, RP1-296G17.3, KIF5C, EML5, ZNF347, SPATA2P1, RABEPK, METTL4, PCDHA4, SRCAP
